negative regulation of cholesterol biosynthetic process
Xenopus tropicalis, Gene Ontology annotations

Any process that stops, prevents, or reduces the frequency, rate or extent of the chemical reactions and pathways resulting in the formation of cholesterol.

Identifier: GO:0045541
Synonyms: down regulation of cholesterol biosynthetic process; down-regulation of cholesterol biosynthetic process; downregulation of cholesterol biosynthetic process; negative regulation of cholesterol anabolism; negative regulation of cholesterol biosynthesis; negative regulation of cholesterol formation
Parent terms: is a regulation of cholesterol biosynthetic process; is a negative regulation of cholesterol metabolic process; is a negative regulation of sterol biosynthetic process; is a negative regulation of alcohol biosynthetic process
Regulates: negatively regulates cholesterol biosynthetic process
Aspect: biological process
Evidence codes: IEA electronic annotation

Genes annotated directly (2):
- erlin1 (ER lipid raft associated 1): acts upstream of or within, IEA
- erlin2 (ER lipid raft associated 2): acts upstream of or within, IEA
